microRNA set: cGMP biosynthetic process (GO:0006182)
Species: Mus musculus
Database: miEAA, GO Annotations indirect mature

microRNAs (13):
- mmu-miR-1192
- mmu-miR-135a-5p
- mmu-miR-135b-5p
- mmu-miR-1a-3p
- mmu-miR-3065-5p
- mmu-miR-3076-3p
- mmu-miR-3097-3p
- mmu-miR-335-3p
- mmu-miR-425-5p
- mmu-miR-495-3p
- mmu-miR-543-3p
- mmu-miR-654-5p
- mmu-miR-9-5p
